# GO0006072 glycerol 3 phosphate metabolic process

Organism: Mus musculus
Source: miEAA, miRWalk GO mature

microRNAs (4):
- mmu-miR-103-3p
- mmu-miR-124-3p
- mmu-miR-206-3p
- mmu-miR-340-5p
